beta thalassemia
Homo sapiens, GenCC gene-disease validity submissions

Identifier: MONDO:0019402

Genes (1):
- HBB (hemoglobin subunit beta): definitive (autosomal recessive, Myriad Women's Health)
